Organism: Homo sapiens
Source: Harmonizome
Statements describing functions of genes distilled from biomedical publications

## ivs251ga
Genes: ACE, MYBPC3

## chainiia
Genes: CXCR4, MYH9

## response1egr1
Genes: CDKN1A, EGR1, MAPK8

## membraneintegrated
Genes: ADRA2B, CFTR, EDEM1

## ionophoreinduced
Genes: BAK1, TGM2

## ibsd
Genes: GPBAR1, SLC6A4

## tip30
Genes: EGFR, HTATIP2, MIR10B, SPP1, TP53

## ivs161gt
Genes: F5, MERTK

## chaincontaining
Genes: FGG, LAMB1, LAMB2

## proteinwrn
Genes: PRPF19, WRN

## factorpdgf
Genes: NPPC, PDGFB

## proteinkinase
Genes: DAPK1, DAPK2

## cancermetaanalysis
Genes: CCR2, CYP2E1, IGFBP3, VEGFA

## ionized
Genes: CASR, PTH

## proteintgfbeta
Genes: IL1B, SMAD6, SMAD7

## networkderived
Genes: VAMP7, VPS41

## canceraffected
Genes: AR, MLH1, TP53

## cellsenriched
Genes: ERBB2, ESR1

## ivpst
Genes: NCAM1, ST8SIA4

## tumorsurrounding
Genes: VEGFD, TP53, VEGFC

## activityof
Genes: SLC67A1, SP1

## cancersreview
Genes: DLC1, ZNF217

## auramediated
Genes: AURKA, BORA, MAP9, PLK1

## factoris
Genes: MIR520A, STAT3

## pilonidal
Genes: CD4, IL2RA

## pneumoniaeinduced
Genes: DEFB4A, ICAM1, PTPN6, TLR4

## proteinstimulated
Genes: PDZK1, TNFSF10

## glutamyl
Genes: AFP, ENPEP

## ivs41gt
Genes: MEN1, RET

## cancersinactivation
Genes: EGFR, KRAS, RUNX3


Collection: GeneRIF Biological Term Annotations
